microRNA set: regulation of T-helper cell differentiation (GO:0045622)
Species: Homo sapiens
Database: miEAA, GO Annotations indirect mature

microRNAs (62):
hsa-miR-1199-5p, hsa-miR-1224-5p, hsa-miR-1225-3p, hsa-miR-1233-3p, hsa-miR-124-5p, hsa-miR-1250-3p, hsa-miR-125a-3p, hsa-miR-125a-5p, hsa-miR-125b-5p, hsa-miR-128-3p, hsa-miR-1304-5p, hsa-miR-1324, hsa-miR-141-5p, hsa-miR-148a-5p, hsa-miR-153-5p, hsa-miR-15a-5p, hsa-miR-15b-5p, hsa-miR-16-5p, hsa-miR-195-5p, hsa-miR-204-5p, hsa-miR-211-5p, hsa-miR-216a-3p, hsa-miR-22-5p, hsa-miR-26a-5p, hsa-miR-26b-5p,
hsa-miR-27a-3p, hsa-miR-27b-3p, hsa-miR-3148, hsa-miR-320c, hsa-miR-331-5p, hsa-miR-335-3p, hsa-miR-3681-3p, hsa-miR-3915, hsa-miR-3928-3p, hsa-miR-3943, hsa-miR-3978, hsa-miR-4313, hsa-miR-4319, hsa-miR-4496, hsa-miR-4503, hsa-miR-4678, hsa-miR-4689, hsa-miR-4755-5p, hsa-miR-497-3p, hsa-miR-5006-3p, hsa-miR-502-5p, hsa-miR-548c-3p, hsa-miR-5584-3p, hsa-miR-5692a, hsa-miR-5696,
hsa-miR-574-3p, hsa-miR-579-3p, hsa-miR-6124, hsa-miR-623, hsa-miR-627-3p, hsa-miR-664b-3p, hsa-miR-6751-3p, hsa-miR-6792-5p, hsa-miR-6832-3p, hsa-miR-6847-3p, hsa-miR-6858-5p, hsa-miR-6875-3p
